# negative regulation of protein deubiquitination

Organism: Mus musculus
Source: Gene Ontology annotations
Aspect: biological process
Evidence codes: ISO sequence orthology; ISS sequence or structural similarity

Any process that decreases the frequency, rate or extent of protein deubiquitination. Protein deubiquitination is the removal of one or more ubiquitin groups from a protein.

Genes annotated directly (2):
- Trim21 (tripartite motif-containing 21): involved in, ISS; ISO
- Dnajb2 (DnaJ heat shock protein family (Hsp40) member B2): involved in, ISO

Further genes annotated to more specific terms (2):
- Park7 (Parkinson disease (autosomal recessive, early onset) 7)
- Ubxn1 (UBX domain protein 1)

Identifier: GO:0090086
Parent terms: is a regulation of protein deubiquitination; is a negative regulation of protein modification by small protein conjugation or removal
Regulates: negatively regulates protein deubiquitination
Child terms with annotated genes: negative regulation of protein K48-linked deubiquitination (2)
